Disease: Familial Acne Inversa 3
Species: Homo sapiens
Database: Rat Genome Database disease ontology annotations
Identifier: DOID:9003829
Synonyms: ACNINV3
Parent terms: is a Familial Hidradenitis Suppurativa
Evidence codes: IAGP association of genotype and phenotype

Genes annotated directly (1):
- PSEN1 (presenilin 1): IAGP from ClinVar; IAGP from OMIM; IAGP from ClinVar PMID:10366599; 43 more
